Unclassified protein-lysine n-methyltransferases (KMT-U)
Drosophila melanogaster, FlyBase gene groups

Identifier: FBgg0001290
Parent terms: subgroup of Protein-lysine n-methyltransferases (KMT)

Members (11):
- CG10584 (uncharacterized protein)
- CG10947 (uncharacterized protein)
- CG2614 (uncharacterized protein)
- CG3337 (uncharacterized protein)
- CG7889 (uncharacterized protein)
- CG9154 (uncharacterized protein)
- CG9643 (uncharacterized protein)
- gpp (grappa)
- ham (hamlet)
- HemK2 (HemK methyltransferase 2)
- Lpt (Lost PHDs of trr)
